Set: biotin CTD 00005513
Species: Homo sapiens
Database: Enrichr library DSigDB
Set type: genes related to a drug: targets, kinase assay hits, perturbation signatures and literature links
Resource: http://tanlab.ucdenver.edu/DSigDB/DSigDBv1.0/

Genes (23):
IGHG1, CYP1B1, MLLT3, HERC4, ABL1, CXCL11, RIN1, PPARGC1A, CYP2E1, PSIP1, PPARG, LAMP1, HIRA, NCOR2, NSD2, IL1B, TMPRSS15, IDE, TPR, NR2E3, EZH2, HBA1, SLC5A6
